(N-acetylneuraminyl)-galactosylglucosylceramide N-acetylgalactosaminyltransferase activity (GO:0003947)
Mus musculus, miEAA, GO Annotations indirect mature

microRNAs (2):
mmu-miR-9-5p, mmu-miR-17-5p
